Organism: Homo sapiens
Source: Enrichr library DisGeNET
Set type: genes associated with a disease
Resource: https://www.disgenet.org

Genes (43):
- SBDS (SBDS ribosome maturation factor)
- HPGDS (hematopoietic prostaglandin D synthase)
- ACKR3 (atypical chemokine receptor 3)
- VDR (vitamin D receptor)
- IL1A (interleukin 1 alpha)
- SLCO6A1 (solute carrier organic anion transporter family member 6A1)
- ECI2 (enoyl-CoA delta isomerase 2)
- IL2 (interleukin 2)
- CXCL8 (C-X-C motif chemokine ligand 8)
- ISG20 (interferon stimulated exonuclease gene 20)
- IL17C (interleukin 17C)
- IL22 (interleukin 22)
- TERT (telomerase reverse transcriptase)
- GPI (glucose-6-phosphate isomerase)
- TGFB1 (transforming growth factor beta 1)
- PRF1 (perforin 1)
- CYP2E1 (cytochrome P450 family 2 subfamily E member 1)
- TP53 (tumor protein p53)
- GSTM1 (glutathione S-transferase mu 1)
- CXCL10 (C-X-C motif chemokine ligand 10)
- IFNG (interferon gamma)
- CD55 (CD55 molecule (Cromer blood group))
- IL23R (interleukin 23 receptor)
- IL21 (interleukin 21)
- IL17A (interleukin 17A)
- EZH2 (enhancer of zeste 2 polycomb repressive complex 2 subunit)
- CD34 (CD34 molecule)
- TCF7 (transcription factor 7)
- TNF (tumor necrosis factor)
- GAR1 (GAR1 ribonucleoprotein)
- GSTK1 (glutathione S-transferase kappa 1)
- CD59 (CD59 molecule (CD59 blood group))
- IL23A (interleukin 23 subunit alpha)
- GATA2 (GATA binding protein 2)
- HAVCR2 (hepatitis A virus cellular receptor 2)
- CD44 (CD44 molecule (IN blood group))
- IL2RA (interleukin 2 receptor subunit alpha)
- PGK1 (phosphoglycerate kinase 1)
- GSTT1 (glutathione S-transferase theta 1)
- FOXP3 (forkhead box P3)
- CD247 (CD247 molecule)
- CXCR4 (C-X-C motif chemokine receptor 4)
- HNF1A (HNF1 homeobox A)

Gene list: Acquired aplastic anemia
